Organism: Homo sapiens
Source: GTRD 20.06 (part 6 of 7)
Method: at least one ChIP-seq meta-cluster of the factor in the promoter, -1000 to +100 bp from the transcription start site

Bound genes, continued:
ELAVL1, LY96, UCHL3, KCNH3, CD79B, ENSG00000240535, POLR3C, RSAD1, STBD1, SNORA26, AC012510.1, ENSG00000279283, GIT2, ENSG00000272259, NOA1, ENSG00000280417, P2RY8, OXSR1, ZUP1, SLC27A4, AP003064.2, SLC38A8, MOB3C, HLA-A, C6orf62,
PLEKHM1, CMAHP, IL2RB, ENSG00000229204, MRPL39, AL390066.1, STAT5A, AL391863.2, EPHB3, AL390860.1, DCAF16, GPNMB, ATP6V1C1, CLASRP, RPS3AP28, PIWIL4-AS1, ENSG00000277527, EMC7, IGFBP4, LOC105370103, RN7SKP140, SVOP, HECTD2, IDH1, MYO6,
TRAV21, PFKM, TKT, CD46, TASP1, ENSG00000236617, STAM2, AC025766.1, PMF1-BGLAP, SEPTIN5, AL356017.1, CCL4, LASP1, ILK, RAB31, CCDC18, AL158801.3, GPS2P2, TRIP6, ZNF285, BLOC1S3, INSIG1, ADRA1A, RPS10P3, LCN6,
FAM120AOS, S1PR3, YKT6, GXYLT1, OTUD7B, ZNF714, GIRGL, SEMA4F, ENSG00000272053, ACSBG2, VMP1, ENSG00000271216, ENSG00000204791, MROCKI, ATF2, VRK3, HP, ENSG00000283234, LTAP1, RNF183, EGLN3, MSRA, ZC2HC1C, AC007663.3, LINC01397,
PFPLP, NEXMIF, TPRKB, LINC03011, TXNL1, NCMAP, ENSG00000258457, ENSG00000237352, CACNA1G-AS1, NME7, ENSG00000215811, STRN, ARHGAP42, LRRC40, FOXP4-AS1, MTATP6P26, FTL, SNORA18, TMEM94, ALDH4A1, EPS8L2, SARDH, FAM3D, ENSG00000255326, TRAJ49,
LOC107985213, MIR5188, PGAM2, ACAA1, SYTL3, ZNF616, SINHCAF, CNOT4, DLC1, ZNF507, ETV4, LSM14A, IFI27L2, LILRB2, AC016877.3, ENSG00000213209, RABGGTB, ENSG00000240790, LRRC41, DAOA, AL162231.2, MYL9, CXCL3, ADGRF3, GET3,
CPNE5, MC5R, LOC124902860, TMEM14A, NFIA-AS1, HPS1, ENSG00000250654, SEC13, ENSG00000215067, DNAAF10, ATAD5, PPP1R2, AC005606.2, PAM16, CATSPER1, TCEAL9, MNX1, GZMM, RAC3, SSBP4, ENSG00000228917, PA2G4, CASP4, IGHV1-69-2, AL512380.2,
BIN2, ENSG00000236790, ZNF432, ENSG00000270664, KMT5B, MEOX1, GABRR2, DENND5B-AS1, PDK2, ZNF827, PDHA1, XKR5, RNU7-105P, NAA25, OTUD6B-AS1, ABHD18, UAP1, SAR1A, DOCK8, ENSG00000269961, C9orf85, CREB3, TRMT10A, PRC1, OBI1-AS1,
IFT52, AL356481.2, SRSF8, COPS2, USP27X-DT, RD3, RPL21P130, ZNF782, PEX6, IGKV2-30, CNTLN, AC068672.1, ENSG00000172014, SORBS1, SPEG, AC092720.1, MMP15, LOC124903372, TMEM272, MROH1, ENSG00000279205, SLC24A4, CASC11, LINC02623, ISY1,
CEP295NL, DNMT3B, TMEM68, GLT8D1, STAR, AL356859.1, MIMS1, APPL2, ZNF658, AGBL2, SHLD3, MSL3P1, ZNF563, UCA1, SYT7, KALRN, WNT10A, AC243829.1, DNAH6, HEXB, SFTPC, MBNL1-AS1, YAE1-DT, MIR365A, GNB4,
ENSG00000223721, NAA38, WDFY1, AC112220.2, ENSG00000269153, SLC35A4, ABCG1, ZNF35, ZBTB49, H4C1, RABL6, LETM1, COA5, GIHCG, ERICH1, AC009127.1, PLA2G12A, ADCY9, ENSG00000258352, ENSG00000283263, AC008686.1, WDR5B-DT, SWT1, AC245140.2, CPXM1,
PAQR8, PRIM2, DLL1, ERCC6L, INKA2-AS1, SCRN1, GGT7, ZNF614, ENSG00000230611, GPM6B, GEMIN6, DRAM2, CDK20, ADGRE3, ATG2B, SELENOT, OTUD1, IMPDH2, AP001999.1, ZNF497, SLC35F5, GNS, AC026191.1, IL12A, ZNF597,
ARFIP2, VTI1A, CPSF7, ENSG00000225370, NT5E, ENSG00000250938, ENSG00000269998, WDR82, ZBTB42, ST6GALNAC4, ENSG00000271361, AC011481.1, ENSG00000255992, LOC101927018, ENSG00000229331, BECN1, VAPB, MIR548AG2, WDR70, FGF9, FCRL3-AS1, TASL, CLEC4A, ENSG00000228175, ENSG00000176700,
ULBP1, BRME1, SORD, ENSG00000232200, EPS15, CATSPERG, PROSER2-AS1, COQ4, CBFA2T2, GBP4, CTNNA2, MPDU1-AS1, ENSG00000255518, GNLY, ENSG00000170647, DDHD1-DT, KLRK1, GPR18, ENSG00000224685, GSDMD, DNMBP, LINC01979, ENSG00000259709, ANKRD13A, FAM149B1,
CD200R1, C12orf42, PPP1R21, C19orf81, TBC1D24, RPL23AP8, CAP1P2, FAAH, ENSG00000276528, SLC27A3, ZDHHC15, NR2C2, MAP3K20-AS1, TGM5, PEX11B, AL022324.3, SVIL, ZNF559, OTUD5, EFCAB6-DT, AC067930.1, ENSG00000283623, PRMT2IP, LOC124904242, ENSG00000223488,
LINC02377, SSRP1, STK17A, BEX1, ARHGAP17, SMAD7, CWC25, LINC01600, SLC8A2, AL355537.1, SDHAP1, KLHDC4, FAM13B, MRM1, ENSG00000230820, ANGPTL4, TLX1, FZD4, RMP24, DVL2, LINC01089, GORASP2, ENSG00000229782, STX16-NPEPL1, AC139149.1,
CACNA1H, USP31, ACO2, IFRD2, TMCC1-DT, TNIK, CFAP97D1, PRKCQ, CFAP65-AS1, RANGRF, UQCC2, ENSG00000248751, IARS2, CDNF, YPEL1, CPSF6, THAP10, MIR9-1HG, ENGASE, TMEM8B, DIS3L2, AL121944.1, S100A14, LOC124900217, ENSG00000224911,
GBA1LP, RASGEF1B, UTP11, APBA2, MCM10, ENSG00000279344, POLR1E, RNF145, FLAD1, SKIC2, NUTF2, DHRS11, MIR150, MYO1F, IPMK, ENSG00000279259, RLIM, TAF1, ASGR1, CIZ1, BBC3, ZNF546, MIR558, KLF16, TMEM260,
DNAJB5, MAP2, PABIR3, ENPP1, FAM178B, YME1L1, SEC14L1, ENSG00000223869, ENSG00000229473, PPP1R35, PSMA6, ENSG00000248015, TIGAR, SYNE2, RABEP1, LMTK2, MSR1, ZSWIM5, ENSG00000254314, NUDT1, ENSG00000281873, SLC35B1, COG1, MFHAS1, SQLE,
LY6S-AS1, RPS15AP29, ZFP3, ANKRD11, EXT1, PYCR1, MRPS25, STAT4-AS1, ANAPC1, TMEM253, VPS33B, SACK1G, ENSG00000261595, LYSMD3, ENSG00000250727, CD3G, SYNJ2-IT1, TMEM92, ENSG00000283403, PDIA5, MT1IP, ZNF518A, MED28, TNFAIP6, TIMCC,
HSD17B10, ZNF415, PSMD7, PDCD1LG2, AL365295.1, CHAC2, RPL9, IL2, CTR9, MS4A4A, LOC105377134, ZNF837, PKN2, HPS4, TMEM123-DT, MYL6, MIR22HG, ZNF700, LMNTD2, C14orf39, ENSG00000213228, LGALS1, CAPN1-AS1, ENSG00000238141, ZMYM4,
PCBP3, CMTM2, MAPK14, RN7SKP175, ENSG00000239985, RNA5SP492, GADD45B, ZNF12, GOLGA8B, PDP1, ENSG00000281126, SACK1A, PATL1-DT, DLGAP4, ENSG00000231856, BARX1-DT, DPH2, KAT2A, JAKMIP2, HMGXB4, IPO13, ATP6V0D1-DT, FTCD, PRAME-AS, AC116025.2,
ME2, MYL4, CES4A, STARD3, SNX29, KDM8, AL355075.4, CYP2R1, HSCB, ASPNAT, MRPL58, AL034428.1, SORBS2, RPA1, ENSG00000274949, BRAF, ENSG00000235214, DNAAF9, CIBAR1-DT, RPL36AL, AC007405.3, CCNP, WDR26, AKR7A2, RPL37A,
AP003068.1, AL645608.1, MIR4752, AL450992.1, BCAP31, ABLIM2, ENSG00000267416, ANK3, ENSG00000228624, CBR3-AS1, ENSG00000205424, AAGAB, RAC2, FAIM, LINC02569, ERCC4, GAR1-DT, DENND3-AS1, ENSG00000231265, RTEL1-TNFRSF6B, LOC105371773, AIG1P1, AC087239.1, RAB4B, CEP57,
TMTC2, SFTPD, MIR34C, BCL11A, GAD1, PAK1, DNAJB13, PRKCH, AC011455.1, LINC01498, MSH2, FADD, DCAF7, APOBEC3C, LINC02236, LOC124900270, WDR33, AC074286.1, MADCAM1, PARVB, MIR3116-2, RAD51-AS1, NAP1L4, PRKCE, ZSCAN20,
HMG20B, OGG1, LOC196469, SNRNP70, PXMP2, ATL2, ZFC3H1, UBAC2-AS1, SMG9, ITGA4, PRKG2-AS1, TUBB, SPINT2, KCNK4-CATSPERZ, RPL13P, MIR1470, AC012150.1, Z82244.2, ANAPC13, MCOLN1, TUFM, TCF7L2, Z82214.1, TMLHE, TALDO1,
ANAPC5, MAP3K3, ABCE1, YBX2, NUP85, ENSG00000281808, COX5A, DFFA, TM2D3, FAM131A, SCN5A, EML4, ASCC1, ENSG00000213201, LOC124905040, IGSF8, PPP1R12A-AS1, EFNB2, AC019254.2, TEDC2-AS1, CHST14, CIC, UBA1, TMC5-AS1, RNASE3,
TLK2, RNU6-9, SOD1, ENSG00000248949, RNU6-726P, GIPC1, PITPNB, ENSG00000224555, MAGEB18, SPIN1, SH3BP1, LMLN, ACAD8, SECISBP2L, AC024267.6, HAT1, XKR9, BUD13-DT, GOLGB1, EPHA1-AS1, TAB2-AS1, ZDHHC1, ZNF138, COMMD8, ABRAXAS1,
GALNT6, FOXJ2, STX18, IL9RP4, ZBTB40, AC019080.5, RN7SKP114, ZNF701, ARHGAP31, AC004542.1, FOXK2, SAILR, PIGL, MSC, XPA, ALK, TRBJ1-2, ERP27, RBM48, VAV3, NCKIPSD, HES6, UBE2J2, AL138885.2, SEMA3B,
LMNB2, ENSG00000230124, REST, ENSG00000225063, CR559946.1, ROR1, RCC2, TMEM11, LRP1B, FCAMR, ACVR2B-AS1, LYL1, CNIH4, STX11, ENSG00000231123, GPS2, AC012181.2, ENSG00000258082, TSPAN19, EMP1, AC015712.1, BIRC7, AP000350.5, AC084398.2, VAT1L,
ENSG00000234521, CYB5D1, ENSG00000268744, CLGN, BCAS2, LINC00954, WDR90, LINC00668, IMPA1, DSN1, GPR65, ITM2BP1, HEATR5B, NKAPP1, RACK1, GNB5, WIZ, ENSG00000184220, AC068234.3, AL009181.1, FHL2, M6PR, SLC5A4-AS1, AUTS2, KDF1,
LOC124902573, CYB5B, KCNQ1, MED7, RPS17P6, TOGARAM1, CDK17, NRARP, ATXN1, HEYL, TCEANC2, NDFIP2, AL451007.2, LINC01460, CHRNB4, PYURF, PLXNA4, LAMTOR1, FRMPD1, HTR1A, PIGT, ZNF804A, TOLLIP, FRAT1, TNFAIP3,
PHB2, SYNC, SMIM12, LINC00607, MARCHF6-DT, CLK1, GPX8, LOC124903956, AP5Z1, SUSD3, CEP15, ITFG2-AS1, LRRC1, MAP2K5, TEX261, ALMS1, LIN7C, PTHLH, WNK2, ENSG00000256206, ZBTB20-AS4, CILK1, CYP2E1, AC009309.1, AGO4,
IGDCC4, MED23, ZEB2-AS1, SUMO2P15, IQANK1, UGDH-AS1, ARB2A, HLCS-AS1, LAMB3, ENSG00000278990, PLXNB2, ROCK2, ENSG00000264630, ZNF48, ENOX1, FANCL, RCN2, GALNT12, ENSG00000267699, BBLN, COL6A4P1, LRRC28, PSMC2, RNU6-560P, LOC124905349,
ZMYND15, AL354726.1, PSMD11, SDHB, ERC1, ENSG00000247735, PLEKHG3, AC012615.5, CHST2, TMEM62, GRPEL2, CSNK1A1, CREB5, IGHV4-39, AC074044.1, CDK5RAP2, MVB12A, DMKN, SLC8B1, ENSG00000281501, AL161729.2, PLA2G15, ZFAND2A-DT, CHSY1, ENSG00000269243,
GASK1B-AS1, DTYMK, SLC22A23, ENSG00000272205, TSGA10, AC142472.1, RPL17P43, PRORSD1P, PAK4, ATP1A1-AS1, AL157392.3, COL9A2, TRAJ42, FBXO4, CAPN10-DT, TNFRSF1A, AC211476.2, AK3, FOXM1, DUS3L, MARCHF4, ENSG00000224069, C10orf95-AS1, FAM220A, KLF11,
ENSG00000223669, AC145285.6, PCP4, ZNF619, MAVS, ENO1, C3orf36, SYTL1, MCM9, BARD1, GATAD2A, POLR2H, ENSG00000264772, AC243571.2, HERC4, EID1, SOCS4, NPTX2, CNP, ENSG00000273269, RPIA, CD53, ENSG00000279584, SLC10A4, ENSG00000112541,
USP3-AS1, ENSG00000280139, TXLNB, SYNGR1, ADGRG3, ENSG00000230310, SYCP2, TNS2-AS1, ENSG00000272980, MTMR2, NPTXR, HAS2, ELL, AP003119.1, ERP29, BMP2K-DT, LRCH1, NDEL1, NAA60, UBE2N, CPTP, TRGV5P, TNFSF8, RPL34-DT, ENSG00000281348,
LINC00165, ENSG00000217447, CMKLR2, MRAS, EXOSC6, GLMN, APTR, ARHGAP31-AS1, PDIA4, GLUD1P2, OTX2, ZNF606, ACTN3, TRBV25-1, MT-TN, NGRN, ENSG00000236355, RTL8B, ZNF345, TP53BP2, SGF29, RAB3GAP2, LRRC20, SYNGAP1, ARHGAP20,
ENSG00000226942, METTL25, MAPKAPK3, CBX6, HAUS6, MRPS31P5, PPIL4, GTF2F1, LINC00578, ZBTB26, SSR4, DORIP1, SIRT7, RPS3AP26, COL17A1, BMERB1, H2BC6, RNU6-947P, RAB18, CCDC170, PBLD, SMS, IKBKB-DT, PALB2, ATP11C,
OLFML2B, ANKS3, SLC39A4, LOC102723701, POLR2J, B4GALT4, ENSG00000173366, ENSG00000258476, KCNK4, SHLD1, NINJ2, RN7SKP92, MEX3B, GRSF1, USP24, LINC01831, GCSAM, RMRP, WDR5, ZKSCAN1, DOCK10, FAP, PAICS, PRKCH-AS1, U2SURP-AS1,
BICD1-AS1, TRIM6-TRIM34, HPN, SLC6A9, ENSG00000256514, PDCD2L, AP001267.1, WNT5A, DYDC1, ENSG00000236894, CAVIN2, LOC124900449, IFT70A, ACVR2B, COPS5, AC136475.5, IDH1-AS1, SOCS7, UQCC4, ZNF329, ZBTB38, OR2I1, STXBP5-AS1, DGKZ, PDGFD,
SLC43A1, TEX19, NDUFS4, RPS3AP49, ZNF524, DDX3X, ENSG00000258311, MICU3, H3C13, TMEM232, SCAND1, ADAP2, VASN, ABCA13, PPFIA4, TSPAN18-AS1, RPL22P19, RNF212, ENSG00000229666, DUSP6, ENSG00000229582, ENSG00000254091, GRASLND, TAF10, MKLN1-AS,
SPACA6, AL392086.1, SETD3, SLC15A3, POLE4, USP38, ADAMTS7P4, RPL15, FLNC-AS1, AC110769.2, AKAP6, AP003472.2, ENSG00000223401, PMS2, MSTO1, DNAJC3, AC091212.1, ITPK1, PHF19, GDNF, SIDT2, CRACR2A, ZNF383, AKAP11, RNU6-398P,
ANKRD20A5P, MORN3, ENSG00000271880, ENSG00000254027, ENSG00000250568, LPGAT1-AS1, TTTY15, PARG, PRELID1, AC068724.1, NUDT22, ENSG00000262583, AL139246.1, ENSG00000225099, ENSG00000225813, CCDC88B, MRPS12, AC011611.2, GAPDHP22, TTK, VPS37B, ENSG00000261208, ENSG00000267322, SRRM1, CYP39A1,
RN7SKP235, KLF2, FXYD5, OSER1-DT, ID1, MIR2114, ATP7B, LINC00507, MUC12-AS1, YBX1, FBXO28, RBM3, ENSG00000272192, AC099552.3, ENSG00000225727, PRSS56, FAM174A-DT, RHOC, SNX15, MIR4268, SEPHS1, RNU6-1276P, AC116312.1, SNRPE, IGKV1-27,
AL445190.1, ZNF226, ZNF628, AL359636.1, C9orf72, KCNA2, AL442638.1, ZNF341, SOS2, CTBP2, ERAP1, LINC02980, ENSG00000258790, C5orf22, ISM1, SNRNP48, PIK3C2A, MIR6815, LRRC75A, SLC25A19, SLC25A29, ENSG00000269021, NKAIN1, RPA3, MAGI1,
ENSG00000260828, DPF1, PER2, BCL3, MAGT1, ENSG00000274020, RN7SL734P, ECD, ZNF277, LIX1L-AS1, ZNF521, ENSG00000225885, AC139530.1, ENSG00000267661, RNU6-316P, EFCAB10, POP5, ENSG00000279138, CD24, ALDH1A2, NIPSNAP2, ATG10, ENSG00000228437, HDAC3, ENSG00000226856,
PAFAH2, CERS5, WDFY4, SIX6, ENSG00000229931, VGLL3, LRCH3, SLC16A12, SPTA1, NRAD1, CTDSP1, LRP5L, NVL, PKD1P6, CHCHD1, ENSG00000270759, ZHX1-C8orf76, ENSG00000206120, ENTR1, ENSG00000213204, LINC02363, MAFB, TMEM70, TRAPPC2L, NCLN,
MIR4733, SNORD1A, NSUN7, FCF1, PNP, AC063977.6, BPNT2, KDM2B, GPC1, PDCD11, CRLF2, PRELID3A, BAZ1A-AS1, TEF, ADCY7, VSNL1, SMG1P1, ENSG00000249494, GEMIN5, NFE2L2, PRMT5-DT, NGLY1, LRRC27, CCDC28A-AS1, ENSG00000227398,
TRBC2, AC010319.5, FOXRED1, PHYKPL, HSDL2, SS18L2, SLC60A1, DMRT1, SLC25A12, MRPS34, MANBA, NDNF, AL049796.1, SHD, AC011747.2, SLC15A4, ARAP2-AS1, ZNF805, RNU7-120P, VEGFA, COMMD1, RNU7-96P, ENSG00000258924, LYSMD1, ZSWIM8,
ENSG00000236834, IVD, LINC01038, MIR5684, CHMP2B, PCTP, ENSG00000280035, TTC41P, LINC02772, MFAP3, SLC37A2, RGS2, SENP2, ENSG00000228404, CD247, GGCTP1, CPAP, HECTD1, SLC35B4, RBM34, TSLP, ENSG00000230415, RYK, SLC19A2, BSCL2,
S100A12, MISFA, ENSG00000224063, ENSG00000278791, LINC01305, PCED1B-AS1, YWHAH, AZGP1P1, CFL1P1, RNU6-1262P, STAU1, CRTC3, PSMA2, SLC26A6, FAM81A, FRAS1, ERG28, CALCB, STING1, COPRS, ASCL4, LINC00892, ODF2, DDX42, CAPZA2,
RN7SKP127, AC022784.6, NUP205, ENSG00000260657, TNFAIP2, EOGT, TMEM80, PIEZO1, PLEKHH2, PIK3CA, RAB13, TOR1A, ASPHD1, LAGE3, ALYREF, AL136368.1, TPCN1, CEBPA-DT, RPS20, CES3, ZFAND5, HYCC2, PTGES3L, TRIM40, PDE4C,
PLD3, NEK2-DT, TRBV19, ENSG00000272933, APOL4, AC010761.2, ENSG00000230161, XNDC1N, TRMT10BP1, SAP30, PECAM1, SLC30A4, KIF5C, HDHD5, SRSF2, TMEM87B, CLDND1-AS1, AC124067.1, CDHR2, C11orf71, LPCAT3, SNX8, SPATA33, HDAC1, NEURL1B,
ENSG00000250562, SFN, ACTN4, DENND2D, TGS1, ALS2, PIERCE2, TP73, AC003092.1, GGCT, ENSG00000254427, ZNF680, MKRN1, RPL7AP83, ENSG00000258957, PEX1, GTF2H3, AC243547.2, SOAT2, RHBDF2, RNU6-403P, TPR, ENSG00000260328, XYLB, AC100768.1,
B4GALT6, AC073655.1, RNU2-2, CSNK2A2, ENSG00000283208, PUF60, ENSG00000235035, CTSG, MTAP, ENSG00000259257, ENSG00000206417, FMN1, RLF, S100A6, ENSG00000250244, ENSG00000253669, ACTR3C, MCRIP2, TSC22D4, CD72, CEBPE, STIMATE, SLC39A3, RRP1, LOC100505942,
AC073842.1, PACSIN1, JAGN1, ZNF121, CASP10, NICN1, PRNP, ZNF566, ADD2, RP2, ENSG00000235354, CLDN9, FAM184B, MGME1, XAB2, TARBP1, SS18L1, HYI-AS1, NLN, ZNF467, AL138831.2, RSBN1, ENSG00000251161, RPS6KB1, AC015712.7,
RN7SL417P, YARS2, AC055811.1, TRIM32, CAAP1, ENSG00000150526, ATF6-DT, SEPTIN7, AC005757.1, ZNF106, ZNF33B, LINC01549, ENO3, NOP58, IL1RAP, ZNF654, RAD51C, CDK16, NISCH, BSG, TMEM187, TMEM41B, LHFPL1, ENSG00000270269, BBS1,
ZBTB5, CELF1, STEAP3, MIRLET7G, LRRC52-AS1, AC084291.1, CERS1, HES1, IDUA, QKI, MED4, ENSG00000238018, ENSG00000267318, RAB7A, CDH4, AGAP3, ZMYM1, SAXO4, MILR1, CCDC87, TTC3, LOC124904808, XIRP2, FBXO15, AC104564.3,
VRK2, UBN2, MCTS2, SYAP1, CEP41, ZNF627, SMIM13, ENSG00000274430, CENPS, RNY3P11, CDK12, REN, METTL27, GBX1, CAMLG, ATL3, LIMS1, ABTB1, ENSG00000254699, BAHCC1, ARSG, PPP1R12A, AC009720.1, LINC02153, PGP,
ENSG00000258668, LOC124900410, DDRGK1, AL137856.1, ASCC3, PSMD14-DT, VGLL2, ZNF263, PRR32, SPTLC3, TMEM51, ADAMTS3, TP63, RFX8, ENSG00000276116, ENSG00000255054, DCAF5, SLC39A5, ARMH3, AL359711.2, LDLR, MEIG1, ENSG00000250348, ENSG00000250264, ENTPD3-AS1,
ENSG00000270748, WFDC10A, ADGRG7, TAC3, TRAJ7, LOC100288637, NR2F2-AS1, GAS1RR, GMDS-DT, GOSR2, ENSG00000205464, TBC1D8-AS1, ENSG00000255641, TTPAL, COX11, PEMT, PMS2P4, PABPN1, ATRN, ITPKB, ENSG00000214593, ITPRIPL1, AC114803.1, LMAN1, ENSG00000273154,
ENSG00000230641, B4GAT1, IGSF9B, CEP57L1, ZNF322, XPNPEP2, IDO1, ENSG00000274760, AFF1, CFAP20DC, SRD5A3, ZFYVE1, ODF2L, NHLRC1, MIR3160-2, AC089999.2, CHMP2A, RMDN1, DPF3, PURB, AC022364.1, GPR180, AC010731.2, OIP5-AS1, C2orf68,
TSR1, ENSG00000269107, ENSG00000228393, ENSG00000261420, LINC01664, AC079610.1, ZNF766, ENSG00000256377, RPL35AP29, LOC105370532, PIN4, ENSG00000137843, TMEM140, LINC02209, CYP1B1-AS1, RGS10, ENSG00000273257, ENSG00000269110, RNU2-17P, ENSG00000245694, ZFHX2, NAA10, UVSSA, LINC02608, MIR6855,
SH3BP5, NPHP1, ATG4B, CCT6P1, ARFGEF1, IGHV7-81, ENSG00000279121, PXT1, CIR1P3, MRPL11, IGF2BP2, GPHRB, ENSG00000260549, WFDC21P, RPS6KA2, DNAJB12, AZI2, RPL23, ENSG00000235351, MSH6, ENSG00000280991, RABL3, ZNF786, FITM1, ENSG00000276302,
LMBR1, IQCN, CTNS, THAP7-AS1, SUCO, IDS, IGKV2D-30, ATF4, PRKAR1B-AS1, USP41P, TAF15, TEDC2, DUSP3, RIT1, PHACTR4, MIRLET7IHG, HS3ST3A1, ENSG00000216775, AC005394.1, CRIP1, DYNC1H1, MVB12B, AL158835.2, UBE2Q2P13, HSD11B1L,
BTNL9, PRR11, LEKR1, ENSG00000223475, ENSG00000283142, MCF2L2, ENSG00000265293, ANKRD33B, ENSG00000271018, ENSG00000248537, CYP1B1, AC027031.2, ARID5A, RFX5-AS1, RCCD1, PNMA2, MRPS18CP7, TOMM6, TMEM233, PIAS3, ARID1A, HMGCR, TRAF3IP3, TMEM128, STARD7,
PPFIBP2, ACTL6A, FAM216A, PRH1-PRR4, TIA1, RPL24, TMTC1, KLK15, PLXNA1, ENSG00000177738, LINC02572, GMPR, VRTN, GALNT7, LMO7, CYP2S1, MMD, PPP2CB, MMP17, TRIM66, ATP8B1-AS1, ENSG00000249189, ENSG00000234688, TGFA, BISPR,
AC100801.1, PRMT5, ENSG00000259753, ZNF333, RN7SL498P, RICTOR, CDR2, ENSG00000154874, GTF3A, ARL11, CEP63, MIR6499, PCDHGB2, APEH, ENSG00000249743, ENSG00000280157, CLPTM1L, DENND5B, ATP6V1F, MCM3AP-AS1, DLG1, RBBP5, RNU4-75P, LRATD1, UBALD1,
HOXA11-AS, ENSG00000267395, PRP4K, SEC22A, DAZAP1, DGCR8, ENSG00000216723, AC025187.1, AL138762.1, RETREG2, SIM1, ENSG00000240163, NQO2-AS1, CFAP74, NME5, RIPOR2, ZNF692, ENSG00000276428, ENSG00000276535, RBM15-AS1, PHF1, AC011815.1, PLPP5, CFAP53, ZNF800,
PAX8-AS1, RNA5SP21, SCLY, NKX2-2, CCNL1, MIR3202-2, RNF213-AS1, ZNF738, IRX4, PRPF6, ENSG00000257341, FAR1, ENSG00000260526, NOL3, ENSG00000139323, CNGA4, FGFBP3, CXXC5, NEK11, LINC02984, HERC5, SLC2A4RG, SLC39A6, YWHAZ, SPATA13-AS1,
JMJD7-PLA2G4B, ENSG00000242444, HIKESHI, THYN1, ALG11, MFSD1, ENSG00000250644, EIF2S3, ARHGEF12, PCBP1-AS1, EPB41L4A, MAP3K9, ITPKB-IT1, AC005920.4, FLG-AS1, SNAP23, GPBP1, ENSG00000240666, CLCF1, CKAP2L, STX1A, NHLRC3, PDIA2, ENSG00000218018, AC005479.2,
ZNF691, MTSS1, PLD2, ZIC4, PRKCG, ENSG00000231566, AL596244.1, EMB, FCER2, ACTR3B, CCDC92B, SPATA17, AC022509.3, ENSG00000278592, EEF2, SAMD14, AC087388.1, CTNND1, SNX7, TBL1X, PHKG2, SCAT8, PUS7, AC093152.1, HOMER1,
PTK2, MAEA, DNAAF3, AC073050.1, B4GALNT3, MARCHF3, PIGG, AP1S1, ZNF793-AS1, AC005383.1, LRRC8A, SMG6, AL645939.4, FIBP, ZNF14, CASP3, MRPL20-AS1, PEAR1, ENSG00000261553, LOC100421259, OR4C3, DLGAP2, NARF, PIEZO2, NLK,
U2AF1, TMEM126B, C21orf91, GJB2, ZNF570, PRSS59P, MED29, PEDS1, RPL23AP69, KDM5A, ENSG00000226329, OGFRL1, HNMT, ENSG00000255606, AJ003147.2, TRAJ17, CCDC91, DYRK1B, CACNB3, SAMD11, UBAP1L, ENSG00000250672, PARS2, FRG1CP, CORO7,
APOBEC3D, ENSG00000280571, C17orf58, C16orf95, DGKE, ENSG00000238290, ATXN7L1, FASTKD4, DYNLT5, PPP2R5D, ENSG00000267990, DUT, LHFPL2, SLC35E1, ZYG11B, C1QL1, ENSG00000236107, HOXA10, FLII, POLR2I, TANK, AC007389.5, MRPL45, C8orf82, ENSG00000233396,
CARS2, H4C16, ST6GALNAC3, CTDP1, PPAN, HTT-AS, RELA, FAM43A, USP11, NOB1, LRRFIP2, TTC27, MINDY2-DT, AC018926.2, MIR1205, SKIC3, ENSG00000248408, ENSG00000228044, ENSG00000259372, KXD1, ENSG00000259784, H2AC11, ZNF682, SLC27A5, CTNNA1-AS1,
SNU13, PSIP1, KCTD2, ERICH6-AS1, PIK3R4, AL513314.2, ALKBH4, SLC7A8, EFL1, ASH2L, CUTC, TMEM179B, TIMM29, ENSG00000269590, NUDT9, ENSG00000258955, ENSG00000279161, CDH15, HIPK2, PDGFA, ENSG00000230021, ZSCAN16-AS1, ABAT, DLG1-AS1, ENSG00000232298,
AC018761.2, GABARAPL1, AC091180.3, SNORA48, MTCL3, ENSG00000230385, NOP56, ETV6, AC004053.1, RPL26L1, LINC01465, SSNA1, MGAT1, RN7SL363P, CPPED1, TSEN2, MAN2A2, WASF1, ZNF160, RNH1, JPH1, AP000911.1, SIK2, ZNF578, RNASEH2C,
ENSG00000273596, ENSG00000229338, KLKP1, SLC30A6, SBNO1-AS1, STX10, HLA-DQA1, LINC00667, MAFG, AC008764.6, C1orf162, ZSCAN21, TMX2, AC073314.1, PLAA, ARL17B, ENSG00000253666, MZT2A, STT3A-AS1, H2BC16P, DSTN, MS4A6A, PRDM16-DT, SNORD70B, ENSG00000259843,
CCR2, AC064836.3, AC109460.4, PATL1, SCARNA13, MNMIP1, MUC19, PSME2, PARD6A, PTGIR, MIR4710, NKAIN4, PRKD3-DT, ENSG00000255966, TUBB2B, ENSG00000244560, AC092067.1, PLK3, VPS37A, MBTD1, ENSG00000273433, CCNF, TMA7, SEC24A, HIGD2B,
PACS2, PDSS1, DYRK1A, C14orf93, AL353801.3, NPRL3, DBF4B, AC012676.3, SKA1, UQCC5, ENSG00000280326, UBFD1, POU4F1, BCAT1, LTC4S, FO704657.1, DSEL-AS1, TRIM59-IFT80, PIKFYVE, MAD2L1, LCT-AS1, PTPRG-AS1, MAP3K11, SNORA17B, AL031674.1,
RAD54L, RNF4, ENSG00000254780, ZNF687, MCCC1, IMPDH1, ANKRD36, PNCK, AC026471.4, ENSG00000227934, CCNC, ENSG00000275069, TMX4, LUZP1, PIP5K1A, VEZT, BORA, ENSG00000233639, MIR298, ENSG00000259242, AP4M1, CEBPZOS, C1RL-AS1, MS4A14, TMEM126A,
MED26, GCLM, STMN3, DDX11-AS1, KDM5B, SEPTIN7P13, ZNF496, TRAJ11, CEACAM3, TSPYL4, MIR7848, ZNF449, SRSF11, MT-TK, TMEM243, VAMP2, ENSG00000108516, CHRNB1, CWF19L1, PTPRS, NAE1, MTX2, LOC100421116, TXNRD3, ERMARD,
AC114776.1, TFE3, KBTBD11-AS1, MYCBPAP, TMEM237, CHST3, SUGT1P4-STRA6LP-CCDC180, DNM1, LCK, IDH3B, PIGO, KDM2A, S100B, NDUFA7, TRAPPC9, DR1, PIK3C3, ENSG00000243022, TMEM97P1, ENSG00000252211, CDC16, UBAC1, PCMT1, ENSG00000255663, TRCR1,
UBE2V1, FOXO3, APOLD1, TMCO4, NPAS1, TMEM51-AS1, AC016405.2, ERCC1, TMEM50B, ZNF337, SCAF1, FABP3, EIF2S2, RAG1, ARHGAP4, NUCKS1, EPM2A, CHCHD2P1, LINC02693, AC005632.3, AGAP1, ZNF683, GLI2, ENSG00000258288, SLC24A1,
RFWD3, LINC02102, TPI1, MIR1289-1, ZNF641, MECR, RAB33B, ZNF219, LINC02909, COMTD1, TSSC4, ENSG00000223867, PHLDB1, SMG7, ENSG00000233858, ENSG00000260927, MAP2K3, BZW1, AC241644.3, H3C1, SCUBE1, AL590666.3, CSAG4, LINC00665, CASKIN2,
AL050344.1, TMEM198B, TMEM231, FBXW2, PPP6R3, TMEM185A, KIF21A, CPNE4, MAGEE1, RRAGD, TOR1AIP2, PEDS1-UBE2V1, ENSG00000232412, RUSC1, RPF1, NKG7, PEX12, NR1H2, SHB, IRF8, PAPSS1, ENSG00000235151, ENSG00000277496, HRH4, MFAP2,
TMEM129, ZNF366, ENSG00000253172, HNRNPR, CFAP263, ELF4, ENSG00000224963, EMBP1, NEIL2, CKS2, TTC22, GATAD1, POU3F1, NRM, NOS3, RAB12, KRT85, TIAM2, ENSG00000259171, EMID1, AL645924.1, THSD7A, ITGA5, GALNT1, ITGB3BP,
SIX2, PMFBP1, SLC46A3, PLCG1-AS1, SNORA37, CCT5, TSSK4, EIF4EBP2, GOLGA1, PROCA1, PPP2CA, MRPS18A, HEATR3, RBPMS, PIGV, TENT5C-DT, ZNF217, IER5L, DHPS, LOC100533679, CDAN1, ENSG00000266906, MCFD2, TBC1D14, ZNF491,
ELN, ATE1, WEE2-AS1, ENSG00000225422, SMURF1, SELENBP1, SNORD59A, ENSG00000257599, AC007656.2, RPS16, EIF2AK1, DAPP1, TMEM154, AC121761.2, AC100791.3, STX5-DT, NPM2, AC018653.1, MIR6080, ADORA2B, ENSG00000270136, SNTG2, HILPDA, SCAP, DDX39A,
RNU6-1309P, NLGN4X, TRIM13, ENSG00000232098, PAXBP1-AS1, AC108868.2, WASL-DT, AC097713.1, ZDHHC13, LRSAM1, ENSG00000235189, METTL25B, PTRHD1, ENSG00000228839, FUT1, PHF3, EFHC1, IZUMO4, LOC102724023, KLHL13, LITATS1, LOC105370969, ENSG00000226968, HOXB-AS3, ESRP1,
RNF26, RELB, ENSG00000227873, RNU7-20P, ENSG00000258465, NBPF9, TRDMT1, ANO8, CRTAM, AC246680.1, ENSG00000251682, TMEM147-AS1, MSS51, KRT17, TAF12, MSMP, TRAFD1, AP000936.1, CDK2AP2, BTN2A2, GEMIN7, LCE2A, NUDT16L1, G0S2, ALDH1A3,
ACLY, ENSG00000273908, NHERF2, HIF1AN, ENSG00000251203, DARS1, INAFM1, RAPGEF1, NKTR, SMPD4, ZNF836, SPNS1, ENSG00000272639, CD7, REEP2, H2BC5, PPP1R13L, ENSG00000111850, WDHD1, IL3, ENSG00000175170, RP9, DPM1, DALRD3, FKBP4,
AC007100.1, IFT46, CIRBP, PTPA, DNAJB14, PNPLA8, PKMYT1, SPTSSA, CAST, ENSG00000226212, SNORD46, GGACT, UBE3D, KRTAP5-8, LLGL1, ARF1, ZNF826P, DRC8, C3orf18, EMILIN2, NREP-AS1, ENSG00000270412, TRAJ35, PSMG3, RAB11A,
LRIG3-DT, RNASE2, PARN, EOLA2-DT, ZFP37, ASB13, LYSMD2, TCERG1, ARHGAP1, ZFAND1, SLC26A2, LOC107986448, AC009093.4, ENSG00000267261, RGMA, AL357314.1, DEFB130C, KAZALD1-DT, MCF2L, LNX2, DDX6, CNEP1R1, RECQL, TMEM150A, TTYH2,
FHDC1, DEPDC1-AS1, HOXC5, TEX38, CHD7, ENSG00000248101, AMOTL2, ZNF426-DT, ENSG00000255121, AC009118.2, ENSG00000271938, NAIF1, PSMD1, NPY, ASPDH, ENSG00000255144, HGS, DAB2IP, FAM169A, TFPI, PTPN1, ZNF699, HIGD1A, RAMP1, STIM1,
SDHD, CNTN1, ENSG00000253653, P2RX6, ZBTB48, ENSG00000279322, AC006504.7, ZNF444, COX7A2, NR4A3, DYNC2H1, SEL1L3, POLR1H, MATN1-AS1, TWF2-DT, SERPINH1, SNORA80B, RASIP1, H2AZ1, ENSG00000280400, SP4, SEC22C, PRRX1, PDK1, ECSIT,
PDZK1, ERBB2, AC098614.1, ENSG00000255864, ENSG00000279631, EAPP, LINC01781, CHMP7, NAPA, LOC124900256, LINC01097, ISG20, TTC32, ENSG00000258072, CNOT8, ITFG1, AC015871.4, RNU6-163P, LOC124906378, ITGA9, LARP7P4, LOC105369167, AC090948.2, RABEPK, GFRA3,
SDHAF3, AL357033.3, DISC1, ENSG00000271943, ZRANB3, SMCHD1, MAP3K7, BTBD3, C12orf76, SUPT7L, SPRY2, RABGAP1, LIMD1, ENSG00000213904, SMARCC1, SLC48A1, NDUFB4, ZNF670-ZNF695, NSA2, ENSG00000224128, TCF4, ENSG00000279040, SLC71A3P, ROR1-AS1, ENSG00000268133,
AL035458.2, SPTBN4, SP1, FBN1-DT, LOC100128059, SLC35B3, PLCB3, SLC9C1, LOC124903931, HNRNPU, ZBTB14, FLVCR2, TRPS1, NFIB, IGHJ1P, CCDC125, ANKRD39, TMEM165, ASPM, AC034238.2, CCL22, ZNF107, AC068389.2, MYO1C, RNF112,
NF2, KIAA0825, ZFYVE26, SARS1, ARCN1, EP300-AS1, LAIR1, ZDHHC6, PPWD1, ESPN, TSPAN9, FSD1, SEPTIN7P7, PFN4, PIM3, ORC1, YY1, THAP12, RBM4, AC020551.1, FLOT1, ENSG00000271857, SOCS2-AS1, CYTH2, SLC15A2,
ZBP1, UQCRQ, ENSG00000255760, DMRT2, MAHAC, CENPM, KIAA1191, ENSG00000253618, UBR5, MTFR1, PLEKHF2, TUBA1A, PLAAT5, DEPDC7, PRG2, CA13, ARL5A, RND1, AC007834.1, DNAJC13, LOC100652758, CYP26A1, AC026355.3, ZNF839, RNF181,
ZGPAT, RNU6ATAC8P, TNFRSF10B, ENSG00000259003, ST6GALNAC6, AC083801.2, AC106874.1, APLN, STT3B, IRF1, SLC23A2, ZP3, GPX4, FCGR1BP, SYP, BMPR1B, AL138963.1, ZNF559-ZNF177, NR2F6, ENSG00000278986, DIS3L-AS1, IFFO1, KCNIP2-AS1, ZNF687-AS1, TWSG1-DT,
BBS9, DNAH1, QRSL1, AC105924.1, TOMM5, MRGPRF-AS1, TMEM248, NEDD9, ENSG00000235084, ENSG00000214106, TINF2, MIR3178, ZNF384, DOCK7-DT, LST1, AC008438.2, ACSL3, ZBTB41, TNKS, ENSG00000272146, FOXN3, LOC100287290, AC008750.5, IREB2, TRAF1,
ITGB4, SMAP1, DTHD1, RPS10, TBCA, ENSG00000251396, ABCA11P, USP38-DT, ALG10, MIR1302-3, ENSG00000188985, CFAP299, LOC101927702, ADAMTS1, PRAM1, ENSG00000235280, TBC1D16, YWHAQ, TRGJP2, RNU6-1306P, G2E3-AS1, PPM1A, ENSG00000258568, PKD1-AS1, ENSG00000273297,
MIR152, GLYATL1-AS1, FAM174C, PTCD2, CAMK2N1, VPS13A-AS1, MARK4, IGLV1-44, HEATR1, ZNF780B, CFP, SPIDR, ZNF576, SAFB, ANPEP, TBR1, DEF8, FGF21, RIF1, MKS1, SAP30BP-AS1, C2CD2, STK36, KATNBL1, AC079834.2,
ENSG00000228512, LINC02609, SNX22, KIAA0087, LOC613206, SLK, BRK1, ARAP1, GUSBP12, RPS7, LINC02987, ACP2, CXXC4, FLCN, C1orf122, P2RX5-TAX1BP3, ACSL1, ARHGAP15, TRIM37, ENSG00000279155, UCP2, RPL22, FOXF1, EDARADD, PLCD1,
ZNF486, NR4A2, SF3B6, ENSG00000186184, C19orf47, FAM204A, PKDCC, SH3PXD2B, TM2D1, EDC4, CRYBG2, RPL41, RGS1, HSPA4L, AMD1, WDR20, ENSG00000277524, BRAP, PABPC1L, LMO7-AS1, BRPF1, TMEM35B, RPS4XP16, POU6F2, ENPP5,
GLP1R, RPL10, FAM161A, ODAD2, DDB1, DNM2, ATP2B1, PRELID3B, AC100791.2, RNF7, ENSG00000224162, CCDC188, UBASH3A, ENSG00000250330, EIF2AK2, GPATCH11, PNPLA2, PIGW, HSPA5-DT, RNF126P1, LINC03016, ULK3, CCDC71L, LOC101929538, PANK2,
PPTC7, PIGZ, ENSG00000274721, BARX1, ENSG00000276784, ATP5ME, CYB5R2, ICE2, PRRG2, AC068790.6, CRABP2, ENSG00000274154, RNA5SP140, RBMS3-AS3, ENSG00000260678, SHLD2, DNAJC12, ENSG00000279716, FLYWCH1, SDHAP4, CCDC106, RAB27B, NT5C1A, SLC9A6, MRPL24,
SNX21, YWHAEP7, ENSG00000251619, EMG1-1, CCT6B, ZNF324B, DESI1, RNA5SP74, RBM43, GTF2A1-AS1, ENSG00000273961, AL389889.1, IRX3, S1PR2, STK26, KICS2, GALP, KIF23, GFRA1, NSD3, TZMP1, HSD17B6, HGFAC, ATF1, TRAV13-1,
MON2, AFDN, MTO1, AC120498.6, TNNC2, AC018653.3, P4HA1, AC008494.3, FKBP14, UFL1, AC090922.1, SLC18A2-AS1, SEM1, BALR6, RNA5SP184, SLC25A53, SUGP2, ENSG00000276100, NDUFAF8, QARS1, APLP2, TRAK2, LGALS3, LSAMP, MET,
DDX59-AS1, DLGAP5, KLRC2, ENSG00000231711, EIF2AK3-DT, AL122035.1, OR5M7P, ZNF57, LRIG3, OIP5, ENSG00000283619, CNN3, RN7SL698P, BLOC1S5-TXNDC5, AC138057.1, SLC25A20, WDR47, AL117332.1, ZNF649, ENSG00000278050, RPS3P2, ZFP90, AKT1S1, ELF2, LOC780529

Factor: MYB (MYB proto-oncogene, transcription factor)
